# positive regulation of adenosine receptor signaling pathway

Organism: Macaca mulatta
Source: Gene Ontology annotations
Aspect: biological process
Evidence codes: IBA biological aspect of ancestor; IEA electronic annotation

Any process that activates or increases the frequency, rate or extent of the adenosine receptor signaling pathway. The adenosine receptor pathway is the series of molecular signals generated as a consequence of an adenosine receptor binding to one of its physiological ligands.

Genes annotated directly (2):
- ACP3 (acid phosphatase 3): involved in, IBA; IEA
- NECAB2 (N-terminal EF-hand calcium binding protein 2): involved in, IEA

Identifier: GO:0060168
Synonyms: positive regulation of adenosine receptor signalling pathway
Parent terms: is a positive regulation of G protein-coupled receptor signaling pathway; is a regulation of adenosine receptor signaling pathway
Regulates: positively regulates G protein-coupled adenosine receptor signaling pathway
